Phenotype: lymphocyte proliferation
Species: Danio rerio
Database: ZFIN single-gene phenotypes, by affected structure or process
Description: The expansion of a lymphocyte population by cell division.
Identifier: GO:0046651
Parent terms: is a mononuclear cell proliferation; is a lymphocyte activation
Aspect: biological process

Genes whose perturbation gives this phenotype (3):
- hlk: (increased occurrence) hlk<dz102/+>; cz2Tg/cz2Tg (WIK) ZDB-PUB-090616-53
- otg: (increased occurrence) otg<z103/z103>; cz2Tg/cz2Tg (WIK) ZDB-PUB-090616-53
- srk: (increased occurrence) srk<dz101/+>; cz2Tg/cz2Tg (WIK) ZDB-PUB-090616-53
